# small molecule transport: decreased (glucose)

Organism: Saccharomyces cerevisiae S288C
Source: Saccharomyces Genome Database phenotype annotations

Genes whose perturbation gives this phenotype (3):
- HXT1 (hexose transporter HXT1): null, classical genetics PMID:2046678
- HXT2 (hexose transporter HXT2): null, classical genetics PMID:2233722
- SNF3 (glucose sensor): null, classical genetics PMID:2046678

Parent terms: is a small molecule transport: decreased
